# positive regulation of single strand break repair (GO:1903518)

Organism: Mus musculus
Source: miEAA, GO Annotations indirect mature

microRNAs (1):
mmu-miR-7a-5p
